Organism: Schizosaccharomyces pombe
Source: PomBase single-locus phenotype annotations

Genes whose perturbation gives this phenotype (3):
- fma2 (methionine aminopeptidase Fma2): fma2delta (deletion, Enzyme assay data) PMID:16802154
- sxa2 (serine carboxypeptidase Sxa2): sxa2delta (deletion, Enzyme assay data) PMID:16802154; sxa2+ (wild_type, Overexpression, Chromatography) PMID:10792724
- xpa1 (X-Pro dipeptidase): xpa1delta (deletion, Enzyme assay data) PMID:16802154

Phenotype: increased peptidase activity
A molecular function phenotype in which the observed rate of a peptidase activity is increased.
Identifier: FYPO:0000667
Synonyms: increased protease activity
Parent terms: is a increased catalytic activity; is a abnormal peptidase activity
